bardet-biedl syndrome
Homo sapiens, Harmonizome dataset DISEASES Text-mining Gene-Disease Association Evidence Scores

An autosomal recessive disease that results from mutations in multiple BBS genes affecting cellular cilia structure or function (ciliopathy) resulting in variable presentation and characterized principally by obesity, retinitis pigmentosa,vision loss, polydactyly, mental retardation, hypogonadism, and renal failure in some cases. (Human Disease Ontology, DOID_1935)

Set type: disease
Association: gene-disease associations from automated text-mining of biomedical literature
Measurement: association by text-mining

Genes (160):
BBS4 BBS1 BBS2 ARL6 BBS7 BBS5 BBS10 BBS12 TTC8 MKKS CCDC28B BBS9 CEP290 TRIM32 MKS1 IFT54 LZTFL1 IFT27 RAB8A ISLR2 ALMS1 SDCCAG8 CC2D2B DRC7 ISLR
WDR19 TRAPPC3 IFT22 ARL13B CEP131 STOML3 TRAPPC8 WDPCP COA8 KIF3A TTC21B CEP70 KIFC3 IFT46 MCHR1 INVS AHI1 MYO3B CEP76 C2CD3 PLLP OPN1SW SSTR3 IFT88 SMO
PCM1 ARL3 SPATA4 CC2D2A NPHP1 NPHP4 FEM1B BBOX1 TMEM67 CEP164 IFT140 ABCA4 GLOD4 MYO9A EXOC7 PKD2 NPHP3 MC4R OFD1 PKD1 RBM4 MYO3A IFT57 NXNL1 GLIS2
RPGRIP1L MID1 RFX1 IFT80 CNTLN PRICKLE2 PLCB3 SHH NPY2R ARF4 TMEM216 ARL2 RNF2 MAP4K2 EHD1 RPGR HYDIN RPGRIP1 RASGRP2 LEP ASAP1 NPY5R USH1C ELSPBP1 VIPR2
RHO LEPR SIM1 PDE6D PRKN PEX2 VANGL2 USH1G RAB23 ZP2 WHRN INPP5A EVC2 MYO7A ADCY3 NXN CLN8 NMB ST13 CSPG4 CD207 UBR1 ALDOB ZMYND10 PYGM
EDN2 MYO5A ASL NEO1 FLOT1 PCNT EVC AQP2 PTCH1 ASPM TSG101 PCDH15 SAR1A RAP2B RAB1B KIF5B ARF3 CDH23 DVL1 NDN ZNF77 EPAS1 ATXN7 PDCL ATP1A2
GLI1 RCVRN DCC PKHD1 DISC1 ASPA OCRL GUCY2D POMC NPS
